Organism: Homo sapiens
Source: Harmonizome dataset DGIdb Drug Targets 2026
Set type: drug
Association: protein-drug associations by data aggregation and curation
Measurement: association by data aggregation

Genes (16):
CACNA1A SLC25A20 CACNA1C CACNA1F CACNA1D CACNA1S CYP2C9 CYP2C19 CYP1A2 CYP2D6 CYP3A4 GMNN VDR NFE2L2 EHMT2 AR

Gene list: NISOLDIPINE
Link: https://dgidb.org/results?searchType=drug&searchTerms=NISOLDIPINE
